Curated Gene Ontology annotations of one organism
Evidence codes: ISS sequence or structural similarity

isocitrate dehydrogenase (NADP+) activity (molecular function, GO:0004450)
- icd (Isocitrate dehydrogenase [NADP]): enables, ISS

Organism: Sphingobium yanoikuyae
